Organism: Homo sapiens
Source: Enrichr library Rummagene kinases
Set type: gene sets mined from supplementary tables of open-access papers
Resource: https://rummagene.com/

Genes (19):
APC, BLM, BRCA1, BRCA2, CHEK2, ERCC2, ERCC3, ERCC4, ERCC5, FANCA, FANCC, FANCG, FANCM, MUTYH, NBN, PMS2, RAD51C, RECQL4, WRN

Gene set: PMC9247831-mmc7.xlsx-Table S6-Table S6 Ewing Sarcoma Trios Pathogenic Germline Variants In DDR Genes Manually Reviewed DDR1
Study: PMC9247831
